microRNA set: TPPP3
Species: Homo sapiens
Database: miEAA, miRTarBase mature

microRNAs (3):
hsa-miR-99a-5p, hsa-miR-335-5p, hsa-miR-16-5p
